Organism: Homo sapiens
Source: Harmonizome dataset Reactome Pathways 2024
Set type: pathway
Association: protein-pathway associations from curated pathways
Measurement: association by literature curation

Genes (8):
ACAN B4GALT1 FMOD KERA LUM OGN OMD PRELP

Gene set: Defective B4GALT1 causes B4GALT1-CDG (CDG-2d)
Link: https://reactome.org/PathwayBrowser/#/R-HSA-3656244
